Organism: Danio rerio
Source: Alliance of Genome Resources disease annotations
Evidence codes: IEA electronic annotation

Associated genes (1):
- cyp7b1 (cytochrome P450 family 7 subfamily B member 1): implicated via orthology, IEA based on CYP7B1 (Hsa)

Disease: congenital bile acid synthesis defect 3
A congenital bile acid synthesis defect characterized by intrahepatic cholestasis, malabsorption of fat and fat-soluble vitamins, and increased serum bilirubin that has material basis in homozygous mutation in the CYP7B1 gene on chromosome 8q12.
Identifier: DOID:0111070
Synonyms: CBAS3; Congenital Bile Acid Synthesis Defect Type 3 (CBAS3); oxysterol 7-alpha-hydroxylase deficiency
Parent terms: is a congenital bile acid synthesis defect
